# DANG

Organism: Homo sapiens
Source: Harmonizome dataset CCLE Cell Line Gene Expression Profiles
Set type: cell line
Association: gene-cell line associations by differential expression of gene across cell lines
Measurement: gene expression by microarray

High expression (233):
LOC729296 CMAS LOC100130964 GIMAP4 RECQL SOX7 LETM2 PLEKHA5 GOLT1B BAG4 NEK11 PINX1 MRPS2 PLXNA1 FDFT1 MTMR9 CDH5 LOC152225 LSM1 NAA35 ACOT11 GRK5 IMPDH1 MLKL FEZ1
TM4SF18 EIF4EBP1 SLC37A2 PTHLH WSCD1 UBXN2A NIT2 VSIG1 DOCK9 AEBP2 ESAM UVRAG-DT MIR646HG OXA1L PPID LINC00589 RP1L1 C1QTNF6 HCAR1 ECSCR DUS4L ANXA1 VWF PIK3C2G NOL6
TMA16 PLPBP ADAM18 NEIL2 YME1L1 SVIP RASIP1 CLEC4GP1 APLN S100G MRPL3 FGFR1OP2 LOC728024 TNFSF18 NMRK1 HS3ST1 PBDC1 ARPC2 ETNK1 BMAL2 ZNF488 YARS2 PTCHD1 WASL NAF1
TMEM71 PPFIBP1 PLA2G5 C2CD5 CMTR2 MTMR11 UEVLD RBM28 UBE2F PAK6 TRPM2 LINC00342 KLHL42 GRB10 CARD11 RXFP1 PAEP LOC646268 CDC42EP2 MRPS35 NSD3 CXCL11 MED21 ASH2L SPTLC1
ACER3 PLPP5 CYP2B7P IL37 TSLIG2 MRPL50 TNPO3 VASP NAA50 UCHL3 CTPS2 GATA4 TEAD4 DOCK4 HYAL4 CFAP54 FERMT3 UBC GIMAP6 PPA1 AGPAT2 CFDP1 DDHD2 PRSS3 GPALPP1
STIP1 GPR22 TOMM70 SF3B6 GFM1 PGF EIF2B2 IZUMO1 LOC728730 PSMG4 TOMM5 CCT8 FAR2 BRF2 RIPPLY2 CDK17 AK9 CYP2B6 WWP1 TMEM92 LTN1 DDIT4L ACD NDUFA5 CBY2
ABCG2 SULF2 HMOX2 ADCY3 GJA4 CALB2 OSTF1 TCN1 PIERCE1 LOC100506368 GBA3 B3GNT3 WNT7A SERPIND1 NUDT16L2P ZDHHC6 FBXL18 PDE2A IQCK MAP3K11 CD163L1 IL18R1 GIMAP8 CCN6 TLR4
ZBED2 EGFL7 LHX1 CAPNS2 TRMT10C PRDM10 PIBF1 ETS1 CCNC STN1 GPR4 INTS13 MRPL52 RPE IL1A USB1 ZNF277 ACOXL CBLL1 CLDN5 PIK3CB POT1 ATP13A2 KCNF1 GPRC5B
RALA POLM IDS ING3 GRAMD1C ZNF800 MPZL2 ITPRID2 ERP27 CLMB KIAA1217 FSCN1 PAK6-AS1 SIRPD EI24 ARHGAP23 EXOSC3 ZPLD1 PAX7 PRSS3P2 FAM43A ANKRD22 NUDCD1 KNOP1 TM7SF3
SIRPB1 ICAM2 RIPOR1 PDE9A TMCC3 KBTBD3 GABRR1 COL4A6

Low expression (200):
RNF115, HBD, IFT74, LOC100379224, PCDHB13, HGFAC, MFSD11, NPLOC4, GPAT4, LINC00158, ALAS2, GABARAPL3, AGBL3, ZNF549, ENTREP3, CRYGB, LILRB5, MSTN, MSANTD1, UNC13C, PLAA, ADAM30, ENTHD1, LOC100268168, TNKS,
ATP5MC2, AVIL, TTPA, HCFC1R1, SCRN2, BNIP3L, LINC02860, CIMAP1B, CLIC2, COX7B2, COL6A5, MIR1-1HG, SRSF6, GPR65, PSG1, POMC, PPIB, ZNF740, IKBKB, DDI1, IFNG, AQP4-AS1, KCTD2, C10orf88, TRAV40,
RBM3, S100B, HGSNAT, SALL1, IL5, ANKRD37, HUWE1, LOC100505635, PDE4C, DIO1, TRPM1, SH2B1, PRND, POU2F3, FNTA, FBXO8, ARIH2OS, CCDC152, DDIT3, REEP4, COL25A1, ZNF540, THEMIS, RMDN3, CPXCR1,
NKX6-1, PDE1A, AKAP14, MS4A14, FLJ32154, NEK1, LINC00323, TAS2R10, EDDM3A, DAZAP2, F13B, DNAJC17, ALDOB, PPP1R1A, GNPTG, TESK2, DCAF4L2, EIF1, FAT3, EDNRA, SKP1, RPL15, ASB8, TMEM212, TDRD6,
VGLL2, GOLM2, SEPTIN1, HJV, FAM47B, AIMP1, INKA2, CCDC159, TEF, RAI2, VPS37A, CRHR2, CXXC5, ZNF560, PRRT2, ZNF333, RAB5B, TEX26, GOLGA7, NDUFB11, TSC2, MXD3, HDAC6, MTUS2, TTC23L,
PWWP2A, MAP3K12, UPP2, ELOB, KALRN, ZNF257, ST13, ZHX3, PBXIP1, ZC3H12B, CAAP1, TENM1, LOC100505878, CALCOCO1, HES5, FAM193A, GLT1D1, CNTN6, SLC1A4, TRAPPC11, EGR2, PP12719, CUL9, TBC1D15, ITGAM,
S100Z, TSFM, HAX1, DNAJB8-AS1, LIPC, LOC100505782, STOX1, SLC28A3, PLCL1, EMILIN1, LHCGR, P2RY10, PCM1, CCDC39, CDC37L1, PPP3R2, POLN, DUSP8, FGR, CSRNP2, DCTN6, OTP, LOC283588, PSD2, LOC100507616,
LAMTOR3, RAB40B, MAN2C1, GPR17, COL4A4, GRM8, UTY, CASP5, EML5, COL6A6, QRFPR, CD36, CALN1, KCNJ15, IL23R, RAB33B, MIER3, FNIP1, DCHS2, MEOX1, DENND4C, GPR146, SCNN1D, MB, PPP4R3C
